# protein-FAD linkage (GO:0018293)

Organism: Homo sapiens
Source: miEAA, GO Annotations indirect mature

microRNAs (32):
hsa-miR-1207-3p hsa-miR-1287-3p hsa-miR-130b-5p hsa-miR-16-5p hsa-miR-3064-5p hsa-miR-3120-3p hsa-miR-3183 hsa-miR-3188 hsa-miR-3192-5p hsa-miR-338-3p hsa-miR-3667-3p hsa-miR-382-3p hsa-miR-425-5p hsa-miR-449b-3p hsa-miR-4530 hsa-miR-4723-3p hsa-miR-4753-3p hsa-miR-5580-5p hsa-miR-5586-5p hsa-miR-587 hsa-miR-604 hsa-miR-642a-3p hsa-miR-642b-3p hsa-miR-647 hsa-miR-6504-5p
hsa-miR-661 hsa-miR-6762-3p hsa-miR-6769b-3p hsa-miR-6780a-3p hsa-miR-6881-3p hsa-miR-6882-3p hsa-miR-8078
